Organism: Xenopus laevis
Source: Alliance of Genome Resources disease annotations
Evidence codes: IEA electronic annotation

Associated genes (5):
- il6.S (interleukin 6 S homeolog): marker via orthology, IEA based on IL6 (Hsa)
- vegfa.S (vascular endothelial growth factor A S homeolog): marker via orthology, IEA based on VEGFA (Hsa)
- fmod.S (fibromodulin S homeolog): marker via orthology, IEA based on FMOD (Hsa)
- vegfa.L (vascular endothelial growth factor A L homeolog): marker via orthology, IEA based on VEGFA (Hsa)
- il6.L (interleukin 6 L homeolog): marker via orthology, IEA based on IL6 (Hsa)

Disease: gingivitis
Inflammation of gum tissue (GINGIVA) without loss of connective tissue.
Identifier: DOID:3087
Synonyms: acute gingivitis; chronic gingivitis; Gingivitides
Parent terms: is a gingival disease
